Organism: Caenorhabditis elegans
Source: Alliance of Genome Resources disease annotations
Evidence codes: IEA electronic annotation

Associated genes (3):
- sqv-6 (Xylosyltransferase sqv-6;protein xylosyltransferase): implicated via orthology, IEA based on XYLT1 (Hsa)
- apy-1 (Apyrase apy-1): implicated via orthology, IEA based on CANT1 (Hsa), Cant1 (Mmu)
- ZK563.7 (Apyrase): implicated via orthology, IEA based on CANT1 (Hsa), Cant1 (Mmu)

Disease: Desbuquois dysplasia
An osteochondrodysplasia characterized by short stature, joint laxity, scoliosis, and advanced carpal ossification with a delta phalanx.
Identifier: DOID:0060462
Synonyms: Desbuquois Syndrome; micromelic dwarfism with vertebral and metaphyseal abnormalities and advanced carpotarsal ossification
Parent terms: is a polydactyly; is a osteochondrodysplasia; is a Heterotopic Ossification; is a Joint Instability; is a Dwarfism; is a Craniofacial Abnormalities
